Organism: Rattus norvegicus
Source: Rat Genome Database disease ontology annotations
Evidence codes: ISO sequence orthology

Genes annotated directly (1):
- Atp1a3 (ATPase Na+/K+ transporting subunit alpha 3): ISO from CTD; ISO from OMIM; ISO from ClinVar PMID:15260953; 1 more

Disease: CAPOS Syndrome
Identifier: DOID:9007693
Synonyms: CAPOS; cerebellar ataxia, areflexia, pes cavus, optic atrophy and sensorineural hearing loss; cerebellar ataxia, areflexia, pes cavus, optic atrophy and sensorinural hearing loss; CEREBELLAR ATAXIA-AREFLEXIA-PES CAVUS-OPTIC ATROPHY-SENSORINEURAL HEARING LOSS SYNDROME
Parent terms: is a cerebellar ataxia; is a sensorineural hearing loss; is a syndrome; is a optic atrophy; is a Congenital Foot Deformities; is a Abnormal Reflexes
